interleukin-5 signaling pathway
Rattus norvegicus, Rat Genome Database Pathway Ontology annotations

Interleukin-5 signaling plays important roles in the function of hematopoietic cells.

Identifier: PW:0000969
Synonyms: Il-5 signaling pathway
Parent terms: is a interleukin-3/interleukin-5/GM-CSF mediated signaling pathway
Evidence codes: ISO sequence orthology

Genes annotated directly: ISO from PID (14):
- Cish (cytokine inducible SH2-containing protein)
- Csf2rb (colony stimulating factor 2 receptor subunit beta)
- Grb2 (growth factor receptor bound protein 2)
- Il5 (interleukin 5)
- Il5ra (interleukin 5 receptor subunit alpha)
- Jak2 (Janus kinase 2)
- Lyn (LYN proto-oncogene, Src family tyrosine kinase)
- Pik3ca (phosphatidylinositol-4,5-bisphosphate 3-kinase, catalytic subunit alpha)
- Pik3r1 (phosphoinositide-3-kinase regulatory subunit 1)
- Pim1 (Pim-1 proto-oncogene, serine/threonine kinase)
- Ptpn11 (protein tyrosine phosphatase, non-receptor type 11)
- Sdcbp (syndecan binding protein)
- Stat5a (signal transducer and activator of transcription 5A)
- Stat5b (signal transducer and activator of transcription 5B)
